Organism: Rattus norvegicus
Source: Gene Ontology annotations
Aspect: cellular component
Evidence codes: IEA electronic annotation; ISO sequence orthology

Genes annotated directly (2):
- Dab2ip (DAB2 interacting protein): part of, ISO
- Ern1 (endoplasmic reticulum to nucleus signaling 1): part of, IEA; ISO

GO term: AIP1-IRE1 complex
A protein complex consisting of IRE1 (inositol-requiring enzyme-1) bound to AIP1 (ASK1-interacting protein 1/DAB2-interacting protein).
Identifier: GO:1990597
Synonyms: IRE1-DAB2IP complex
Parent terms: is a protein-containing complex
